positive regulation of peptide secretion
Homo sapiens, Harmonizome dataset GO Biological Process Annotations 2015

Any process that activates or increases the frequency, rate, or extent of peptide secretion. (Gene Ontology, GO_0002793)

Link: http://amigo.geneontology.org/amigo/term/GO:0002793
Set type: biological process

Genes (71):
GJA1, TNFSF11, PFKFB2, CLTRN, RASL10B, GIP, PAX6, RAB8B, ILDR1, DOC2B, NR0B2, GLUL, ISL1, PFKM, OXCT1, MCU, GHRH, STX4, PPARD, BAD, GPR68, SLC30A8, INS, ARRB1, AACS,
PCK2, TRH, PHPT1, PPP3CB, HIF1A, S100A8, GCG, GPLD1, OGA, GPER1, TARDBP, DRD2, GCK, PDX1, PLA2G6, MYRIP, GHRL, RBP4, BLK, SRI, PSMD9, C2CD2L, FGB, SOX4, IRS2,
ADCYAP1, UCN, NLGN2, FGA, GIPR, ADORA1, TCF7L2, FGG, NPY2R, JAK2, CAPN10, GLUD1, PRKCE, C1QTNF12, S100A9, CD38, CRH, UCN3, SERP1, NKX6-1, GHRHR
